Organism: Homo sapiens
Source: ChEA3 tissue library, lymphatic
Content: genes co-expressed with the factor in samples of this tissue

Co-expressed genes (300):
RAPGEF4, ALDH1A2, GLRB, PGRMC1, PROS1, PLA2G4A, TMOD1, RAMP3, MGST3, RIPPLY2, PLA1A, LHFPL6, ACKR3, SCARA3, ARL2, PCDHB7, LRP5, PPIC, C1QTNF5, LAPTM4A, PDGFC, RAMP2, PDGFD, GLT8D2, TMEM252,
CCDC149, NRN1, CPE, SNCAIP, CD151, VEGFD, COPZ2, SLC25A25, NBL1, HRCT1, GPC3, CRTAP, TUBAL3, HMGB3P10, ALDH3A2, FMOD, OBSL1, PALMD, GINM1, PARD6G, MSRB3, CARD10, ID3, SELENOM, CRTAC1,
BCL2L2, SLC41A3, SDC2, BMERB1, TCEAL4, RASSF10, IER3, RPL31P57, PGM5, PDE1A, NDUFS4, GAS6, CYP4F24P, ITGB4, PRKAA2, TDRP, PLCXD3, GSTA4, PLAAT1, PLPP3, PLAAT3, PALM, DOCK6, ADH1B, LEPROT,
CFI, SLC25A4, MGST2, HERC2P9, MXRA8, NHERF2, C1QTNF2, FBXO17, SGK1, PLAC9, MAOB, TPPP3, EFEMP2, AC003682.17, KITLG, NXPH3, GJC2, CXCL2, FAXDC2, SGCE, ANKRD29, ENTREP1, SFRP1, EPHX1, TUSC1,
CFL2, TFF3, NDNF, LRRC70, LYPD6, PDGFRL, CSGALNACT1, OGN, ECM2, TEAD2, NENF, CTSK, ABCA10, ALDH2, OLFML1, STXBP6, MFAP4, B4GAT1, CYGB, SEPTIN5, ACKR4, CRACR2B, MGP, RBPMS, DUSP3,
CDKN1C, SULF2, PRELP, MMP27, SOX7, CFD, DSTN, AKR1C3, PDLIM3, AC009336.19, AQP1, RASSF9, SMOC2, PID1, TNXB, S100A13, AK3, TNS2, FOXP2, COPRS, C1R, PXDC1, BCAM, TCEAL1, ARAP3,
CASKIN2, LRIG3, KANK2, NDN, SELENOW, CCL15-CCL14, ACSS2, AGTR1, LRP11, OLFML3, NTS, ZIC4, NNMT, LURAP1L, CCN5, ADGRA2, GJA4, SUN1, EFNB2, ADCY4, IL33, DDAH2, LGALSL, HEBP1, GDF3,
AC013461.1, SLC47A1P1, IGFBP6, ANGPTL1, PI16, COLEC12, GSC, HERC2P2, TIPE3, CSRP2, NUAK1, CYB5D2, ANGPTL2, NEXN, DNAJC5G, LGALS3, HAS3, TSPAN8, ARHGEF37, OMD, OSR2, TSPAN7, A4GALT, PTCHD3, PLN,
FHL2, HOXD9, SCARA5, SH3BGR, CYP4X1, CLEC3B, SELP, NFIX, LEPR, C1orf198, MRAS, PCYOX1, MFAP5, OTC, ADH5, SMTN, PARVA, BOD1, PLPPR4, SLC39A1, ME3, SBSPON, EMCN, GALNT13, ANXA4,
ANGPTL5, TMEM74, SOD3, COL16A1, MEOX2, CGNL1, HNMT, TCEAL7, KARS1P2, PMP22, ARMCX1, KCNS3, NUDT4, CPXM2, RNF180, FXYD1, PPL, SNCG, GATA2, DCN, SMIM10, RPSAP70, HSPB2-C11orf52, MYOC, PRTFDC1,
SLC12A4, XG, SCNN1B, THBS4, CASQ2, AMOTL2, GALNT15, ACAT1, TSPAN6, ESD, ZSCAN4, KLF4, DTNA, PAIP1, PDLIM1, SERPING1, GSTM5, PHLDB2, C2CD4C, MSRB2, KANK3, FAM180B, GUCY1A1, SCN3B, CTIF,
HMGCLL1, HEXB, ARHGEF15, BST1, HSPB2, TSPAN9, DLC1, NPTN, RERG, BDH2, APCDD1, SGCB, APOD, SEPTIN10, GPRC5B, RUNX1T1, NINL, TCEAL3, CRYAB, ECSCR, EDIL3, FUNDC2, LAMB2, NME4, F10

Transcription factor: HES1 (hes family bHLH transcription factor 1)
